# female mating behavior

Organism: Macaca mulatta
Source: Gene Ontology annotations
Aspect: biological process
Evidence codes: IEA electronic annotation

The specific behavior of a female organism that is associated with reproduction.

Genes annotated directly (1):
- OXTR (oxytocin receptor): involved in, IEA

Identifier: GO:0060180
Parent terms: is a mating behavior
